# meiotic telomere clustering

Organism: Homo sapiens
Source: Gene Ontology annotations
Aspect: biological process
Evidence codes: IEA electronic annotation; ISS sequence or structural similarity

The cell cycle process in which the dynamic reorganization of telomeres occurs in early meiotic prophase, during which meiotic chromosome ends are gathered in a bouquet arrangement at the inner surface of the nuclear envelope proximal to the spindle pole body. This plays an important role in progression through meiosis and precedes synapsis.

Genes annotated directly (3):
- TERB1 (telomere repeat binding bouquet formation protein 1): involved in, ISS; IEA
- TERB2 (telomere repeat binding bouquet formation protein 2): involved in, ISS; IEA
- MAJIN (membrane anchored junction protein): involved in, ISS; IEA

Further genes annotated to more specific terms (2):
- FBXO47 (F-box protein 47)
- SUN1 (Sad1 and UNC84 domain containing 1)

Identifier: GO:0045141
Parent terms: is a telomere localization; is a chromosome organization involved in meiotic cell cycle; is a chromosome localization to nuclear envelope involved in homologous chromosome segregation
Child terms with annotated genes: meiotic telomere tethering at nuclear periphery (5)
